Chronic lymphocytic leukemia
Homo sapiens, Enrichr library Jensen DISEASES

Set type: genes associated with a disease
Resource: http://diseases.jensenlab.org/

Genes (16):
- ADAM29 (ADAM metallopeptidase domain 29)
- CLLU1 (chronic lymphocytic leukemia up-regulated 1)
- DLEU2 (deleted in lymphocytic leukemia 2)
- DLEU7 (deleted in lymphocytic leukemia 7)
- DUSP8 (dual specificity phosphatase 8)
- FCMR (Fc mu receptor)
- FCRL5 (Fc receptor like 5)
- FCRLA (Fc receptor like A)
- FMOD (fibromodulin)
- HCLS1 (hematopoietic cell-specific Lyn substrate 1)
- IBTK (inhibitor of Bruton tyrosine kinase)
- RCBTB1 (RCC1 and BTB domain containing protein 1)
- SLC35B2 (solute carrier family 35 member B2)
- SPRYD7 (SPRY domain containing 7)
- TCL1A (TCL1 family AKT coactivator A)
- ZAP70 (zeta chain of T cell receptor associated protein kinase 70)
